GO term: catalase activity
Species: Pseudomonas aeruginosa PAO1
Database: Gene Ontology annotations
Description: Catalysis of the reaction: 2 H2O2 = O2 + 2 H2O.
Identifier: GO:0004096
Synonyms: catalase reaction
Parent terms: is a peroxidase activity
Aspect: molecular function
Evidence codes: IBA biological aspect of ancestor; IDA direct assay; IEA electronic annotation; IMP mutant phenotype

Genes annotated directly (6):
- ccmC (heme exporter protein CcmC): enables, IMP PMID:16824107; IBA
- ccmF (cytochrome c-type biogenesis protein CcmF): enables, IMP PMID:16824107
- katA (catalase): enables, IDA PMID:10368148; IEA; IBA
- katB (catalase): enables, IEA; IBA
- katE (catalase HPII): enables, IEA; IBA
- PA1940 (hypothetical protein): enables, IEA
